Twist2 (twist basic helix-loop-helix transcription factor 2) (part 4 of 5)
Mus musculus, UniBind robust binding sites

Method: ChIP-seq peaks with a well-placed motif match, within 1000 bases of a transcription start site; from most of the collection's experiments

Genes with a site, most supported first, continued:
Cstf2, Xkrx, Drp2, ENSMUSG00000102207, Zmat1, Tceal8, Tceal5, Bex1, Tceal9, Tceal1, Morf4l2, Slc25a53, ENSMUSG00000082011, Morc4, Tsc22d3, Acsl4, Pak3, Capn6, ENSMUSG00000105967, Tro, Gnl3l, Phf8, Hsd17b10, Iqsec2, Gpr143,
Klf8, Ubqln2, Spin2c, Sat1, Acot9, Gm8644, Rps6ka3, Eif1ax, Pdha1, Cdkl5, Nhs, Reps2, Gm15201, Syap1, Grpr, Vegfd, Asb9, Fancb, Mospd2, Gemin8, Gpm6b, Gm1720, Tmsb4x, Prps2, Gm15261,
Mid1, Lypla1, Gm37988, Tcea1, Gm17100, Sntg1, Adhfe1, Gm29520, Gm15818, ENSMUSG00000088153, Arfgef1, Gm15603, Slco5a1, Gm38223, Ncoa2, Gm38319, Lactb2, Gm28095, Ube2w, Gm38342, Jph1, Efhc1, Mir30a, Ogfrl1, B3gat2,
Smap1, ENSMUSG00000102093, Rab23, Zfp451, Arhgef4, Smim39, Fam168b, ENSMUSG00000102202, Cnnm4, Cnnm3, Gm38033, Sema4c, ENSMUSG00000087589, Gm33533, Mrpl30, Mitd1, ENSMUSG00000102984, ENSMUSG00000092553, Rnf149, Gm16894, Slc9a4, Gm35801, Gpr45, Gm26352, Tex30,
Mettl21e, Dnah7b, Cavin2, Nabp1, Myo1b, Stat4, Gm31812, Stat1, Gm5975, Nemp2, Asnsd1, Gm28551, Asdurf, Gm37863, Pgap1, ENSMUSG00000100309, Satb2, ENSMUSG00000101129, 1700066M21Rik, 4930558J18Rik, Kctd18, Aox2, Ndufb3, Hycc2, ENSMUSG00000099719,
Gm25502, Als2, Gm28411, Gm37531, Ica1l, Carf, Abi2, Raph1, Cd28, Gm24942, Ino80d, Ino80dos, Rpl10a-ps1, Gm28845, Pikfyve, Pth2r, Unc80, ENSMUSG00000103706, Kansl1l, Erbb4, Smarcal1, Rpl37a, 6030407O03Rik, Cdk5r2, Cryba2,
Cnppd1, Retreg2, Zfand2b, A630095N17Rik, Gm15178, Speg, Asic4, Slc4a3, Farsb, Fam124b, 2310015K22Rik, Gm6189, Dock10, Gm38062, Rhbdd1, Pid1, Trip12, Fbxo36, ENSMUSG00000087538, B3gnt7, Nppc, Dgkd, Gm15370, Gm38130, ENSMUSG00000099848,
Sh3bp4, ENSMUSG00000098368, ENSMUSG00000101997, Mlph, Ube2f, Klhl30, Gm29100, Gm29101, Ndufa10, Or9s14, Rnpepl1, 5033417F24Rik, Capn10, Kif1a, Sned1, Pask, Ppp1r7, Ano7, Ing5, D2hgdh, Macir, Gm53038, Gin1, Phlpp1, Serpinb10,
Dsel, Gm28466, Ralb, Sctr, Steap3, Gm29345, ENSMUSG00000101015, Lypd1, Nckap5, Dars1, Gm29427, Yod1, Dyrk3, Gm37954, ENSMUSG00000099959, Srgap2, Fam72a, Rab7b, Nucks1, ENSMUSG00000101549, F730311O21Rik, Ppp1r15b, Zbed6, Zc3h11a, Atp2b4,
Mybph, Myog, Platr1, Klhl12, Gm37935, Rabif, ENSMUSG00000096712, Mgat4e, Kdm5b, ENSMUSG00000097988, Arl8a, Gm37333, Phlda3, Inava, Gm37552, Gm37799, ENSMUSG00000102277, Gm28501, 2310009B15Rik, 4933436E23Rik, Gm5703, ENSMUSG00000077516, Gm9687, Ptgs2os2, Gm29188,
Edem3, 2810414N06Rik, 1700025G04Rik, Gm28512, Stx6, BC034090, Gm37622, Acbd6, Tor1aip2, Tor3a, Angptl1, Gm28693, Gm28694, Tnn, Gm36975, Rabgap1l, Prdx6, Suco, Mir214, Dnm3, Vamp4, Ccdc181, Atp1b1, Gm20743, ENSMUSG00000087886,
Gm16565, Rgs5, Gm15852, Ddr2, Uap1, Gm37748, Gm26620, Dusp12, Cfap126, Pfdn2, Nit1, Gm37097, Vangl2, Igsf8, Pigm, Igsf9, Tagln2, Dusp23, Mndal, Ifi203, Or10aa1, Or10x4, Gm36992, Gm38104, Akt3,
Gm37306, Adss2, Desi2, Hnrnpu, Sccpdh, Cdc42bpa, Coq8a, ENSMUSG00000104520, Parp1, Pycr2, ENSMUSG00000085563, Wdr26, ENSMUSG00000089429, Trp53bp2, ENSMUSG00000073482, ENSMUSG00000102234, Susd4, Gm38079, Gm37223, Rab3gap2, Bpnt1, 9630028B13Rik, Gpatch2, ENSMUSG00000097925, Gm37422,
Prox1, Prox1os, Gm37168, Gm10516, Gm37055, Kcnh1, ENSMUSG00000094131, Gm37650, ENSMUSG00000103597, A330023F24Rik, Gm16897, ENSMUSG00000103867, Ppp1r14c, Mthfd1l, Fbxo5, Zc3h12d, Samd5, Gm48324, Grm1, Plagl1, Phactr2, Gm32172, Hivep2, Gm48843, Gm10335,
C330004P14Rik, Ccdc28a, ENSMUSG00000096977, Gm18942, Arfgef3, Gm32926, Gm48546, Bclaf1, ENSMUSG00000069713, Gm33728, Gm29323, Sgk1, ENSMUSG00000112397, Gm47843, Snora33, Gm23130, ENSMUSG00000080486, Vnn3, Gm6884, Gm40614, Ccn2, Gm17917, Themis, Echdc1, ENSMUSG00000110830,
Rspo3, Gm48159, Trmt11, Tpd52l1, Gm19073, Rwdd1, Marcks, ENSMUSG00000096080, Rfpl4b, Gm31562, Gm48839, ENSMUSG00000111665, Amd1, Cdk19, Ak9, Gm47473, ENSMUSG00000090708, 5730435O14Rik, ENSMUSG00000088165, Mtres1, Gm35028, Gm35154, Prep, Popdc3, Gm15934,
Lin28b, Gm35430, Gm47353, Gm47023, Gm40646, Vgll2, Gm18513, Dcbld1, Gm6627, Rps19-ps10, ENSMUSG00000112376, Gm36173, Cep85l, Gm47641, Pkib, Gcc2, Micu1, Dnajb12, Psap, Gm17455, Slc29a3, Pldi, Ppa1, Aifm2, Tspan15,
Srgn, Ddx50, Mir7215, Stox1, Ccar1, Gm26479, ENSMUSG00000045391, Sirt1, Dnajc12, Gm19116, Gm18777, ENSMUSG00000112267, Gm31763, Rtkn2, Gm18636, Fam13c, Gm48022, Ipmk, Gm46234, Snrpd3, Gucd1, ENSMUSG00000055872, Susd2, Ddt, Gstt3,
Gm20441, 1700094J05Rik, ENSMUSG00000112612, Pttg1ip, Gm49325, Krtap12-21, ENSMUSG00000112864, Krtap10-30, Krtap10-25, Cfap410, Pfkl, Gm47976, Cstb, 2610008E11Rik, Gm25794, Med16, ENSMUSG00000095023, Gpx4, Gamt, Apc2, Mbd3, Uqcr11, ENSMUSG00000089228, Atp8b3, Rexo1,
Klf16, Mknk2, Mob3a, Izumo4, Ap3d1, Lingo3, Slc39a3, Sgta, Thop1, Creb3l3, Map2k2, Zbtb7a, Matk, Tbxa2r, Tektip1, Fzr1, Gm16104, Celf5, Tle2, Gm15917, Gm47560, Gm47073, Gm4799, ENSMUSG00000090200, Gm37908,
4930463O16Rik, Gm25657, Gm47362, Gm47363, Prdm4, Rtcb, Bpifc, Fbxo7, ENSMUSG00000097692, Gm48461, Gm48463, Gm48464, 1700113H08Rik, Gm48144, Slc17a8, Ikbip, Apaf1, Gm31592, Cdk17, Mir1931, Gm17745, ENSMUSG00000096598, Nr2c1, Gm4792, Gm48718,
Plxnc1, Gm48874, 5730420D15Rik, Gm33377, ENSMUSG00000094523, Btg1, ENSMUSG00000080347, Gm8613, ENSMUSG00000112647, Gm34574, Gm18409, Rlig1, Gm26278, Mgat4c, Gm47101, Rassf9, Gm47228, Lin7a, Ppp1r12a, Gm36283, E2f7, Gm17849, Gm30262, Gm47865, Atxn7l3b,
ENSMUSG00000097185, Gm47532, Tph2, Rab21, ENSMUSG00000112301, Ptprr, Kcnmb4, Kcnmb4os2, Rab3ip, ENSMUSG00000112627, Gm10936, Lyz2, Gm4065, Dyrk2, Gm33677, Gm47480, Grip1os3, Gm47009, Hmga2, ENSMUSG00000112716, ENSMUSG00000112757, Gm15961, D930020B18Rik, Kics2, Mir8104,
Usp15, ENSMUSG00000099088, Gm4129, Lrig3, Atp23, Arhgef25, Pip4k2c, Ddit3, ENSMUSG00000092384, LOC139637967, Gli1, Stac3, Coxfa4l2, Gm16229, ENSMUSG00000087163, Gm23996, Ptges3, Rbms2, Apon, Stat2, Gm23241, Rpl41, Rps26, Cdk2, Dgka,
Rpsa-ps2, Ormdl2, Sarnp, Eif4enif1, Drg1, Gm11945, Sf3a1, Ccdc157, Gas2l1, Ewsr1, Rhbdd3, Polm, Gm11401, Tmed4, Purb, Tns3, Gm11991, Fignl1, Fbxo48, Eldr, Gm12022, Slc1a4, Gm12034, Vps54, Gm12045,
Zrsr1, Commd1b, Cct4, ENSMUSG00000088010, Usp34, Ahsa2, Sanbr, Pnpt1, Ppp4r3b, Psme4, Il9r, Mpg, Nprl3, Sh3pxd2b, Npm1, Nudcd2, Hmmr, ENSMUSG00000081112, Gm12147, Slu7, ENSMUSG00000045877, Gm12165, Sft2d1rt, Adam19, Nipal4,
Mgat1, Zfp354b, Gm12201, Clk4, Msantd5l, Hnrnpab, Nhp2, Sar1b, Ppp2ca, ENSMUSG00000093006, 9530068E07Rik, Uqcrq, ENSMUSG00000085718, Septin8, ENSMUSG00000081098, 4933405E24Rik, Gm12223, Hint1, Gpx3, Slc36a1os, G3bp1, Galnt10, Sap30l, ENSMUSG00000083657, Gm12247,
Sh3bp5l, Zfp39, ENSMUSG00000086063, Arf1, ENSMUSG00000084145, Pld6, Mir6921, Gid4, Atpaf2, Alkbh5, Llgl1, Dhrs7b, Tmem11, Aldh3a2, Mfap4, Epn2, Ncor1, Pigl, Cenpv, Snord49b, Snord49a, Trim16, Zkscan6, Rpl26, Slc25a35,
Ctc1, Aurkb, Snord118, Alox12b, Chd3, Kdm6bos, Mpdu1, Mir1934, Eif4a1, Tnfsf13, Tnfsfm13, Tnfsf12, Nlgn2, Gps2, Slc2a4, ENSMUSG00000084251, Acadvl, Cxcl16, Zmynd15, Gm12315, Gp1ba, Gm12319, Gm12320, Rpain, Nup88,
Derl2, Mis12, Txndc17, 4933427D14Rik, Gm57849, Med31, 4930563E22Rik, Mybbp1a, Ankfy1, Rap1gap2, Ccdc92b, ENSMUSG00000093164, Sgsm2, Rilp, Rflnb, Tlcd3a, Trarg1, Nsrp1, Mir423, ENSMUSG00000102038, Gm45027, Trp53i13, Cryba1, Gm10277, Phf12,
Eral1, Traf4, Pigs, Unc119, Poldip2, Vma12, Ift20, Tnfaip1, Lyrm9, Lgals9, ENSMUSG00000085941, Nf1, Gm25867, ENSMUSG00000084969, Gm11204, Crlf3, Adap2os, Rhot1, Gm11422, Slfn5, Slfn9, Slfn10, Rasl10b, 1700020L24Rik, Ccl6,
Heatr6, Aatf, Myo19, Pigw, Gm11439, Chct1, Appbp2, Appbp2os, Brip1, Brip1os, Dhx40, Gm11489, ENSMUSG00000098925, ENSMUSG00000105115, Srsf1, Gm11508, Mrps23, Gm11496, Nog, Cox11, Stxbp4, Gm11500, Utp18, Mbtd1, Nme2,
Spag9, Ankrd40cl, Ankrd40, Itga3, Slc35b1, Gm29477, Zfp652, Zfp652os, ENSMUSG00000085578, 4833417C18Rik, Gm11534, Igf2bp1, Gm29202, Gm37179, ENSMUSG00000099107, ENSMUSG00000099133, Mir196a-1, ENSMUSG00000081249, Mllt6, Pcgf2, Psmb3, Pip4k2b, Mir8102, Spmap1, ENSMUSG00000098813,
Snora21, Fbxo47, Gm11630, Cacnb1, Gm11629, ENSMUSG00000098992, Stac2, ENSMUSG00000098827, Neurod2, Mien1, Lrrc3c, Msl1, Krt222, Krtap4-7, Gm12348, P3h4, Klhl10, Nt5c3b, Klhl11, Cnp, Ghdc, Psmc3ip, Coa3, Cntd1, Becn1,
Ifi35, ENSMUSG00000065820, ENSMUSG00000065251, Etv4, Meox1, Mpp3, Lsm12, Slc4a1, Rundc3a, Fam187a, Mir6931, Map3k14, ENSMUSG00000110636, Rprml, Arf2, ENSMUSG00000083465, Pecam1, Cep95, Kpna2, Nol11, Mir6932, Cacng1, Axin2, E030025P04Rik, Arsg,
Slc16a6, ENSMUSG00000086733, Gm11684, Abca5, ENSMUSG00000020624, ENSMUSG00000087259, Cpsf4l, Cd300lb, Cd300ld3, Cd300e, Rab37, Slc25a19, Tmem94, Tsen54, Caskin2, Myo15b, Trim47, Trim65, Srp68, Zacn-ps, Aanat, Snhg16, Snord1c, ENSMUSG00000098792, Jmjd6,
Mettl23, Mgat5b, Gm16045, Tnrc6c, Gm11724, Afmid, Tk1, ENSMUSG00000086306, Gm11752, Card14, Sgsh, Slc26a11, Nptx1, Baiap2, Gm11767, Slc38a10, ENSMUSG00000085636, Reno1, ENSMUSG00000093264, Mir6935, 0610009L18Rik, Actg1, Hgs, Arl16, Mrpl12,
Mcrip1, P4hb, Arhgdia, Mafg, Pycr1, Aspscr1, Narf, Rab40b, Fn3krp, Qtgal, Metrnl, Rab10, ENSMUSG00000118499, Dnmt3a, Atad2b, Slc7a15, Ttc32, 1700022H16Rik, Gm48774, Gm48792, Rdh14, Rad51ap2, Nbas, Lratd1, Gm19084,
Gm48558, Gm18114, Ntsr2, Mir3066, Iah1, ENSMUSG00000057160, Klf11, Gm26211, Gm48897, Cmpk2, Sox11, Colec11, Rnaseh1, Tmem18, Gm25408, Bcap29, Dus4l, Cog5, Gm25913, Hbp1, 5430401H09Rik, Ccdc71l, ENSMUSG00000112171, Gm24429, Tspan13,
Bzw2, Ankmy2, Crppa, ENSMUSG00000091007, Meox2, Dock4, Zfp277, Nova1, Strn3, Ap4s1, Nubpl, Arhgap5, Gm10465, Mir1892, Psma6, Brms1l, Sec23a, Gm22973, Trappc6b, Pnn, Gm4806, Gm47869, Rps29, ENSMUSG00000099021, ENSMUSG00000105788,
ENSMUSG00000106279, Dnaaf2, Arf6, ENSMUSG00000052673, Sos2, L2hgdh, Dmac2l, Cdkl1, ENSMUSG00000020992, Gm19221, ENSMUSG00000089153, Nin, ENSMUSG00000113302, Frmd6, ENSMUSG00000113900, Dact1, Jkamp, L3hypdh, Ppm1a, Gm48653, ENSMUSG00000113031, Ppp2r5e, Sgpp1, Mir5101, Mthfd1,
Gm47525, Pals1, Atp6v1d, Eif2s1, Plekhh1, ENSMUSG00000097729, Gm47765, Gm47767, Gm30025, Gm47852, ENSMUSG00000113881, Gm47943, Dnal1, Mideas, Ptgr2, Gm17193, Ylpm1, Dlst, Pgf, ENSMUSG00000113681, Fos, Jdp2, Vash1, ENSMUSG00000091942, Gm15745,
Sptlc2, Adck1, Gm5655, Gtf2a1, ENSMUSG00000059695, ENSMUSG00000111885, Spata7, Eml5, Gm26839, Gm48381, Ttc7b, Ccdc88c, Trip11, ENSMUSG00000093579, Mir1936, Lyset, Moap1, Gm47042, Gm47650, Glrx5, ENSMUSG00000112971, ENSMUSG00000097451, Ppp2r5c, Gm19605, Gm35558,
Wdr20, Tecpr2, Cinp, Ankrd9, Gm48630, ENSMUSG00000097081, Tnfaip2, Eif5, 2810029C07Rik, Ckb, Trmt61a, Gm15996, Tmem179, Mir6939, Zbtb42, Pld4, Gm47474, Nudt14, Btbd6, ENSMUSG00000104729, Tex22, Crip1, Tedc1, Tmem121, Gm25622,
Ighv1-47, Gm48079, Itgb8, ENSMUSG00000021908, ENSMUSG00000096107, Calm4, Calm5, Net1, Idi1, Gm48574, Larp4b, Gm48825, Gm48887, Gm48871, Gm25496, Gpr137b-ps, Gpr137b, Lyst, B3galnt2, Gm47884, Gm30893, Gm32526, AW209491, Rala, ENSMUSG00000113528,
Stard3nl, Gm42683, Gm18131, Nkapl, Zkscan4, H3c10, ENSMUSG00000105014, H4c12, H2ac15, H2bc15, ENSMUSG00000105580, H3c11, ENSMUSG00000081576, Gm11292, Btn1a1, H4c8, Gm11335, H2ac10, ENSMUSG00000105109, H3c8, H3c7, H3c6, H3c4, H2bc6, ENSMUSG00000080741,
ENSMUSG00000088030, H3c3, ENSMUSG00000106595, H3c2, ENSMUSG00000106203, Slc17a1, Slc17a4, Mrs2, Prl6a1, Sox4, Mboat1, Dusp22, D930007J09Rik, Nqo2, Bphl, Gm47065, 4930447K03Rik, Slc22a23, Gm40909, Gm47150, Gm47157, Gm48703, Cdyl, Gm48706, Nrn1,
ENSMUSG00000100932, ENSMUSG00000114665, Elovl2, Gm10790, Hivep1, Gm33195, Jarid2, Dtnbp1, 5033430I15Rik, Atxn1, Id4, A330033J07Rik, Ptpdc1, Card19, Ippk, ENSMUSG00000113888, Gm2762, ENSMUSG00000063166, Higd2a, Nop16, Zfp346, Nsd1, Lman2, Dbn1, Fam193b,
Macroh2a1, Fbxl21, Tgfbi, Klhl3, Ubqln1, Gkap1, Hnrnpk, Rmi1, Gm46419, Gm48384, ENSMUSG00000114460, ENSMUSG00000114452, Gm49393, ENSMUSG00000061330, Gm5141, ENSMUSG00000113257, Gm47603, Mir27b, Mir23b, Mir3074-1, Mir24-1, Ercc6l2, Zfp367, Gm47513, Cdc14b,
ENSMUSG00000110393, Zfp708, Gm48733, Rsl1, Zfp429, Zfp58, Gm48894, Zfp273, Tent4a, Srd5a1, Ndufs6, Mrpl36, Tert, Cep72, Zfp72, Zfp825, Gm49763, Gm47467, ENSMUSG00000081816, Fam81b, ENSMUSG00000114256, Gm48402, Arrdc3, ENSMUSG00000089827, ENSMUSG00000114554,
Gm55122, Tmem161b, A230107N01Rik, Hapln1, Vcan, Ssbp2, Serinc5, Mtx3, Bhmt, Arsb, Gm47210, Gm47216, Zbed3, F2rl1, Iqgap2, Hmgcr, Gm5086, Gm48070, Arhgef28, Btf3, Gm9828, ENSMUSG00000103545, Naip6, Cdk7, Cenph,
Ccnb1, Gm29502, Gm47007, ENSMUSG00000114846, Cd180, Gm47851, Ppwd1, Cenpk, Gm25631, ENSMUSG00000114422, Ercc8, Ndufaf2, ENSMUSG00000098836, ENSMUSG00000099323, Mir1904, Rab3c, Gm48534, Map3k1, ENSMUSG00000085204, Ankrd55, Cspg4b, Snx18, Arl15, Gm10732, Nim1k,
ENSMUSG00000114369, ENSMUSG00000094634, Dnase1l3, Pxk, Cfap20dc, 4930455B14Rik, Fhit, Atxn7, Thoc7, Gm19018, Slc4a7, Gm47794, Thrb, Ube2e2, Kcnk5, Nudt13, Dnajc9, ENSMUSG00000084942, Anxa7, Mss51, Ppp3cb, 1810062O18Rik, Zswim8, Plau, Kat6b,
Dusp13b, Gm23502, Vdac2, Gm32224, Zmiz1, Anxa11, Duxbl1, Dennd6a, Arf4, ENSMUSG00000090861, Chdh, Sfmbt1, Pbrm1, Capn7, ENSMUSG00000057606, Ncoa4, Drgx, Gm7734, Gm18813, Glud1, Shld2, Ldb3, Wapl, ENSMUSG00000115007, Grid1,
Gm24394, Rgr, Ghitm, ENSMUSG00000089901, Gm5624, Txndc16, Gpr137c, ENSMUSG00000088769, Gm49124, 4933425B07Rik, Gm49319, Cnih1, Gm48933, Gmfb, Cgrrf1, ENSMUSG00000061510, Gm10371, Gm49132, Gch1, Dlgap5, 4930538L07Rik, Gm49302, Ap5m1, Exoc5, Gm26782,
Klhl33, ENSMUSG00000114985, Arhgef40, Gm49256, Mettl3, Trav4-3, Trav5-2, Trav13-2, Traj35, Traj34, Mrpl52, ENSMUSG00000115270, Lrp10, ENSMUSG00000115767, ENSMUSG00000064742, Psmb11, Homez, Bcl2l2, Gm20521, Ap1g2, Jph4, Gm23596, Pck2, Rnf31, Irf9,
Ipo4, Tinf2, Gm49067, Dhrs1, Nop9, Sdr39u1, Btf3-ps18, Gm22498, Cryl1, Xpo4, Lats2, Gm49361, Nup58, ENSMUSG00000115627, Sacs, Kpna3, Spryd7, Msra, Zfp395, Gm48449, Nuggc, Dpysl2, Gm5464, ENSMUSG00000098365, Mir6539,
Nefm, Stc1, ENSMUSG00000114833, Rhobtb2, ENSMUSG00000114446, Pdlim2, Ppp3cc, Xpo7, Gm4251, Fndc3a, Rb1, Gm6986, Tsc22d1, Mtrf1, Kbtbd7, Cnmd, Pcdh17, Gm48922, Pcdh20, Lmo7, ENSMUSG00000053821, Mir5130, Kctd12, Gm34643, Fbxl3,
Ndfip2, 4930449E01Rik, Spry2, Gpr180, Uggt2, Gm16835, Clybl, Gm5089, ENSMUSG00000115652, Pcca, Btf3-ps4, Ghr, ENSMUSG00000087221, Prkaa1, Ttc33, ENSMUSG00000087532, Ptger4, Gm2150, Gm49095, Gm16311, C9, ENSMUSG00000088749, Lifr, ENSMUSG00000095663, Gm37310,
Slc1a3, Lmbrd2, Skp2, Spef2, Gm10389, Amacr, Gm24844, Cdh6, Gm49685, Gm38234, ENSMUSG00000051237, ENSMUSG00000115204, Retreg1, Mir7212, Ank, Mir7117, Dnah5, Gm5212, Cct5, Atpsckmt, Sema5a, Snhg18, ENSMUSG00000089072, ENSMUSG00000115837, Snx31,
ENSMUSG00000115834, Gm49282, Gm35248, Rspo2, Eif3e, Trhr, Mir1907, ENSMUSG00000115563, Med30, Sntb1, Gm49211, ENSMUSG00000047807, Sack1a, Klhl38, Anxa13, ENSMUSG00000084485, Mtss1, Sqle, Washc5, Nsmce2, Trib1, Gm7086, ENSMUSG00000097493, Gm49498, Gm41336,
Gm49241, Khdrbs3, Mir151, Gm10362, Gm22106, Adgrb1, ENSMUSG00000093340, ENSMUSG00000101132, Gm37042, Ly6c1, Gm28113, Naprt, Pycr3, Zfp623, Zfp707, ENSMUSG00000116120, Ccdc166, BC024139, Mir1942, Grina, Mir6953, Rps6-ps1, Hgh1, Dgat1, Catsperq,
Fbxl6, Slc52a2, C030006K11Rik, Gm17271, Zfp647, Apol7a, Gm22107, Myh9, Txn2, Foxred2, Eif3d, Ift27, Gm49694, Kctd17, Gm36738, Lgals2, Sh3bp1, Pick1, Gm49486, Maff, Kcnj4, Kdelr3, Tomm22, Gm49520, Gtpbp1,
Sun2, Gm16576, Apobec3, ENSMUSG00000116125, ENSMUSG00000088219, ENSMUSG00000105167, Gm23220, Tnrc6b, Gm49512, Gm25131, 8430426J06Rik, Slc25a17, Rbx1, Ep300, ENSMUSG00000103520, Rangap1, Zc3h7b, Xrcc6, Desi1, Mei1, Tnfrsf13c, Septin3, A4galt, Bik, ENSMUSG00000116041,
Gm49513, Samm50, Parvb, Siral2, Mirlet7c-2, Cdpf1, Trmu, Gm49548, Gramd4, Tbc1d22a, Selenoo, Mapk12, Adm2, Abcd2, ENSMUSG00000116190, Pus7l, Irak4, ENSMUSG00000115699, 4833422M21Rik, Scaf11, Slc48a1, Hdac7, Pfkm, Asb8, Ccdc184,
Ddx23, Ddn, Kmt2d, Lmbr1l, Tuba1a, Gm49450, Troap, Gm34284, Spats2, Gm25999, Gm49458, Gm49478, Tmbim6, Smarcd1, Cers5, Gm25897, ENSMUSG00000092014, Gm18890, Gm20564, ENSMUSG00000116311, Atf1, Gm5475, ENSMUSG00000084688, Tfcp2, Dazap2,
ENSMUSG00000097093, Itgb7, Slc61a1, Amhr2, Gm24128, Npff, Atf7, Gm4544, Atp5mc2, Hoxc13, Hoxc11, Smug1, Gtsf1, Pde1b, Zfp263, Zfp597, Adcy9, Srl, Pam16, Cdip1, Ubald1, Nudt16l1, Gm16861, Rogdi, Alg1,
ENSMUSG00000008658, Mettl22, Atf7ip2, Tvp23a, Ciita, Dexi, ENSMUSG00000115992, Cpped1, Parn, Mpv17l, Pdxdc1, Gm15950, Bmerb1, Ifitm7, Gm15868, ENSMUSG00000077350, Pkp2, Yars2, Dnm1l, Igll1, Ppm1f, Ppil2, Gm6440, Hic2, Gm49573,
ENSMUSG00000116936, Klhl22, Dgcr6, Rtn4r, Dgcr8, Gm49588, Gnb1l, Rtl10, Tbx1, B3gnt5, Yeats2, Map6d1, ENSMUSG00000116913, Eif2b5, Dvl3, Ap2m1, ENSMUSG00000116808, Mir1224, Camk2n2, Gm22741, Mir7680, 2510009E07Rik, Map3k13, 1300002E11Rik, Igf2bp2,
Tra2b, Dnajb11, Tbccd1, Fetub, Eif4a2, Snord2, St6gal1, Gmnc, Opa1, ENSMUSG00000087605, Acap2, Apod, AV205837, Dlg1, ENSMUSG00000096112, Pak2, Nrros, Tfrc, Tnk2os, Iqcg, Rpl35a, Osbpl11, Zfp148, ENSMUSG00000052192, Fam162a,
Mix23, ENSMUSG00000096627, Golgb1, Gm49599, Hcls1, Stxbp5l, Ndufb4, Fstl1, Gsk3b, Cox17, ENSMUSG00000095464, Timmdc1, Gm49739, Tigit, Qtrt2, ENSMUSG00000093912, Cfap44, Gm49771, Morc1, Gm8824, ENSMUSG00000116919, Zbtb11, ENSMUSG00000102101, Trmt10c, ENSMUSG00000076360,
Impg2, Gm21050, Lnp1, Tbc1d23, Cdc50c, Ftdc1, 1700022E09Rik, Pros1, 4930453N24Rik, Gm5221, Cadm2, Gbe1, Lipi, Hspa13, Gm22268, Gm21816, Gm49589, E330011O21Rik, Gm49590, App, ENSMUSG00000116885, Tiam1, Gm49704, Gm49708, Gm49709,
ENSMUSG00000116582, Cfap298, ENSMUSG00000116607, Ifnar2, Mir6367, Cryzl1, Atp5po, ENSMUSG00000087190, Gm49722, 1810053B23Rik, Mir802, ENSMUSG00000116846, Cbr3, Morc3, ENSMUSG00000116927, ENSMUSG00000116589, Brwd1, ENSMUSG00000117289, Gm49953, Hmgn1, Lca5l, ENSMUSG00000117324, Mx1, Mx2, Prdm15,
ENSMUSG00000097874, ENSMUSG00000023795, Gm4829, Gm49221, Tmem242, ENSMUSG00000068120, Gm26595, Tulp4, ENSMUSG00000096780, Ezr, ENSMUSG00000116644, Ccr6, Sft2d1, 4930506C21Rik, Gm49987, Gm49809, Gm37402, Map3k4, 4732491K20Rik, Airn, Mrgprh, Gm24867, Afdn, Gm7168, Smoc2,
Gm6686, ENSMUSG00000097379, Has1, Ppp2r1a, Gm49761, Zfp52, 9330136K24Rik, Zfp995, Zfp943, Zfp942, Zfp947, Zfp994, Gm7072, 6330415G19Rik, Mmp25, Hcfc1r1, Thoc6, Pkmyt1, Paqr4, Kctd5, Atp6v0c, Ccnf, Pgp, Nherf2, Syngr3,
Hagh, Fahd1, Mrps34, Eme2, Mapk8ip3, Jpt2, Ptx4, Clcn7, Unkl, Mir3547, Baiap3, Tpsg1, ENSMUSG00000117577, Mslnl, Gm50367, Fbxl16, Jmjd8, Mir3082, Stub1, Rhot2, Mcrip2, Mettl26, Wfikkn1, 1700022N22Rik, Gm16580,
Ggnbp1, Itpr3, Uqcc2, Ip6k3, ENSMUSG00000082741, Pacsin1, Rps2-ps9, Bltp3a, Fance, Tead3, Fkbp5, Armc12, Gm41506, Clpsl2, ENSMUSG00000087693, BC004004, Pim1, Gm50226, Cryaa, Sik1, Gm50000, Gm17572, ENSMUSG00000088406, Zfp871, ENSMUSG00000091968,
Cyp4f41-ps, Zfp472, Zfp763, Rab11b, ENSMUSG00000090952, Daxx, Hsd17b8, Tap1, Psmb9, Ehmt2, Vars1, Msh5, Abhd16a, H2-D1, Sfta2, Vars2, Tubb5, ENSMUSG00000098716, Atat1, Ppp1r10, Mir1894, H2-T23, ENSMUSG00000092240, Gm20545, ENSMUSG00000092317,
Rpp21, ENSMUSG00000090556, Or2i1, Ptchd4, Adgrf2, Tnfrsf21, 1700071M16Rik, Rcan2, Supt3, ENSMUSG00000096425, Spats1, Aars2, Tmem151b, Slc35b2, 4930542M03Rik, Gm41584, Mir693, Ttbk1, Rrp36, Mea1, Gnmt, Taf8, Gm49893, Mocs1, Gm9191,
Tbc1d5, Rab5a, Kat2b, Sgo1, Zfp119b, Sh3gl1, Kdm4b, Ndufa11, Mllt1, Gm46575, Mir6420, AU016765, Vapa, Ppp4r1, Gm49871, ENSMUSG00000117335, Ddx11, Rab12, 2410021H03Rik, ENSMUSG00000073374, ENSMUSG00000117053, Dlgap1, Gm20703, Gm9320, ENSMUSG00000097154,
Myom1, Togaram2, Lclat1, E330032C10Rik, Memo1, Dpy30, Gm31328, Slc30a6, Nlrc4, Yipf4, Cebpzos, Srsf7, Ttc39d, Sos1, Gm4601, ENSMUSG00000117509, ENSMUSG00000117446, Gm19696, Thada, ENSMUSG00000065319, Dync2li1, Gm49969, Ppm1b, 1110020A21Rik, Prepl,
Camkmt, Gm24648, 0610012D04Rik, Gm30794, ENSMUSG00000117486, Gm50040, Gm4832, ENSMUSG00000092549, Gm1976, Lyzl1, Mtpap, ENSMUSG00000117425, Rock1, Greb1l, Gm25116, ENSMUSG00000099663, Gm29199, Cabyr, ENSMUSG00000117536, Zfp521, A830021F12Rik, Rnf138, Zfp397, Zscan30, Gm7701,
Elp2, Fhod3, ENSMUSG00000054745, Tpgs2, AW554918, Rit2, ENSMUSG00000091561, Gpr17, ENSMUSG00000089529, Reep5, Cdc23, Reep2, Etf1, ENSMUSG00000118380, Ctnna1, Snora74a, Smim33, ENSMUSG00000080529, Nrg2, Ankhd1, Slc35a4, Apbb3, Tmco6, Wdr55, Gm10544,
Pcdhga7, Diaph1, Hdac3, ENSMUSG00000118056, Pcdh1, Dele1, 1700086O06Rik, Gnpda1, Nr3c1, Yipf5, Kctd16, Gm31019, Gm18530, Rbm27, Gm4013, Npy6r, Trim36, ENSMUSG00000103616, Tmed7, Eif1a, Cdo1, Lvrn, Gm49973, ENSMUSG00000117411, Commd10,
ENSMUSG00000117588, Sema6a, Prr16, Gm50447, Cep120, ENSMUSG00000118153, 2210409D07Rik, Dctn4, Arsi, Hmgxb3, Ppargc1b, Bvht, Adrb2, Gm9949, Fbxo38, Spink10, Apcdd1, Gm50128, Piezo2, Wdr7, Gm50104, Gm19076, ENSMUSG00000084642, Nars1, Zfp532,
ENSMUSG00000117992, Gm50462, Sec11c, Chmp1b, Gm50169, Afg3l2, Seh1l, Gm26910, Gm8887, Rab27b, Smad4, D730045A05Rik, Mbd1, ENSMUSG00000118294, Pias2, Pstpip2, ENSMUSG00000087838, Epg5, Gm50178, Gm36627, Naa12, Txnl4a, Slc66a2, Ctdp1, Gm50209,
Gm41790, ENSMUSG00000092973, Rpl21-ps8, Mbp, Cndp2, Cbln2, Gm45871, Mir6984, Gm50375, Aldh3b1, Gstp1, Aip, Coro1b, Clcf1, Ankrd13d, Syt12, Cd248, Yif1a, Pacs1, Eif1ad, Banf1, Drap1, Efemp2, Snx32, Ap5b1,
Rnaseh2c, Rela, Gm16538, Ltbp3, Gm37376, ENSMUSG00000098543, ENSMUSG00000098974, Tm7sf2, Cdca5, Zfpl1, Naaladl1, Sac3d1, Sf1, Kcnk4, Naa40, ENSMUSG00000118261, Taf6l, Ahnak, Gm50321, Incenp, ENSMUSG00000118100, Fen1, Tmem258, Dagla, Syt7,
Lrrc10b, Ddb1, Tkfc, Ccdc86, Ms4a18, ENSMUSG00000088598, Or10q3, Or5bb10, Or5b117, Gnaq, ENSMUSG00000057990, Gm17068, Vps13a, ENSMUSG00000046388, Gm50276, Gcnt1, Pcsk5, Tmc1, Gda, C330002G04Rik, 2410080I02Rik, Tjp2, Pip5k1b, ENSMUSG00000117979, Pgm5,
Dock8, Dmrt2, 2610016A17Rik, Gm50101, Rcl1, Jak2, Cd274, Ranbp6, Gm26046, ENSMUSG00000118374, Cstf2t, Prkg1, Sgms1os1, ENSMUSG00000117664, Acta2, Ch25h, Gm26902, Ifit3b, Gm50173, Kif20b, ENSMUSG00000114235, Hectd2, ENSMUSG00000087579, Fgfbp3, Exoc6,
Lgi1, Slc35g1, Sorbs1, Aldh18a1, ENSMUSG00000097740, Ubtd1, Zfyve27, ENSMUSG00000117728, Pyroxd2, Gm34636, Cutc, Cox15, Gm50323, Scd2, Gm50334, Ndufb8, ENSMUSG00000117848, Nolc1, Nfkb2, 4833438C02Rik, Psd, Fbxl15, 2310034G01Rik, Actr1a, Borcs7,
Taf5, Sh3pxd2a, Cfap43, Gm45352, Rpl31-ps18, Mxi1, Rbm20, Gm16298, Mir6715, Acsl5, Zdhhc6, Vti1a, Gm31912, Habp2, Nrap, Casp7, Ccdc186, Trub1, Pnliprp2, ENSMUSG00000092655, Nmt2, Gm23691, ENSMUSG00000086018, Sephs1, Mcm10,
Nudt5, Cdc123, Dhtkd1, Proser2, Gm37866, Gm26478, Pfkfb3, Mindy3, Gm37565, ENSMUSG00000099246, Trdmt1, Gm37126, ENSMUSG00000075525, Arl5b, Nsun6, Nebl, Mllt10, ENSMUSG00000086340, Mir7655, Bmi1, 4930426L09Rik, 4921504E06Rik, Etl4, Enkur, Thnsl1
